Organism: Homo sapiens
Source: Harmonizome dataset GO Biological Process Annotations
Set type: biological process
Association: gene-biological process associations from curated gene annotations
Measurement: association by literature curation

Genes (35):
ADA, BCL10, CACNA1F, CBLB, CCR7, CD300A, CMTM3, DUSP3, ELF1, FCRL5, GCSAM, KCNN4, LCK, LGALS3, LPXN, LYN, MALT1, NFAM1, PAWR, PHPT1, PLCL2, PRKCB, PRKCH, PRKD2, PRNP,
PTPN2, PTPN22, PTPN6, PTPRC, PTPRJ, RC3H1, TESPA1, THY1, TRAT1, UBASH3A

Set: regulation of antigen receptor-mediated signaling pathway
Any process that modulates the frequency, rate or extent of signaling pathways initiated by the cross-linking of an antigen receptor on a B- or T cell. (Gene Ontology, GO_0050854)
Link: http://amigo.geneontology.org/amigo/term/GO:0050854
